FSTL3
Homo sapiens, miEAA, NPInter mature

microRNAs (3):
- hsa-miR-151a-3p
- hsa-miR-340-5p
- hsa-miR-410-3p
